calcified mitral valve annulus
Mus musculus, Mouse Genome Informatics, Mammalian Phenotype annotations of single-gene genotypes

pathologic deposition of calcium salts in the mitral valve annulus

Identifier: MP:0031521
Synonyms: bicuspid valve annulus calcification; bicuspid valve anulus calcification; calcified bicuspid valve annulus; calcified bicuspid valve anulus; calcified left atrioventricular valve annulus; calcified left atrioventricular valve anulus
Parent terms: is a calcified mitral valve; is a abnormal mitral valve annulus morphology

Genes whose perturbation gives this phenotype (1):
- Kl (klotho): Kl<kl>/Kl<kl> PMID:15037532
